Organism: Mus musculus
Source: Gene Ontology annotations
Aspect: biological process
Evidence codes: IBA biological aspect of ancestor; IEA electronic annotation; ISO sequence orthology

Genes annotated directly (4):
- Ggt1 (gamma-glutamyltransferase 1): involved in, IBA; ISO; IEA
- Lancl1 (LanC (bacterial lantibiotic synthetase component C)-like 1): involved in, IEA
- Lancl3 (LanC lantibiotic synthetase component C-like 3 (bacterial)): involved in, IEA
- Lancl2 (LanC (bacterial lantibiotic synthetase component C)-like 2): involved in, IEA

Further genes annotated to more specific terms (1):
Pam

GO term: peptide modification
The covalent alteration of one or more amino acid residues within a peptide, resulting in a change in the properties of that peptide.
Identifier: GO:0031179
Parent terms: is a peptide metabolic process
Child terms with annotated genes: peptide amidation (1)
